Compound: PD183013
Species: Homo sapiens
Database: Probes & Drugs

Targets (4):
- NGFG: biochemical pActivity 6.0
- PLAT (plasminogen activator, tissue type): biochemical pActivity 4.46
- PLAU (plasminogen activator, urokinase): biochemical pActivity 5.92
- PLG (plasminogen): biochemical pActivity 5.92
